protein homooligomerization
Caenorhabditis elegans, Gene Ontology annotations

The process of creating protein oligomers, compounds composed of a small number, usually between three and ten, of identical component monomers. Oligomers may be formed by the polymerization of a number of monomers or the depolymerization of a large protein polymer.

Identifier: GO:0051260
Synonyms: protein homooligomer assembly; protein homooligomer biosynthesis; protein homooligomer biosynthetic process; protein homooligomer formation
Parent terms: is a protein complex oligomerization
Child terms with annotated genes: protein homotetramerization (1)
Aspect: biological process
Evidence codes: IBA biological aspect of ancestor; IDA direct assay; IEA electronic annotation

Genes annotated directly (2):
- mcu-1 (Calcium uniporter protein, mitochondrial): involved in, IDA PMID:27135929
- atln-2 (GB1/RHD3-type G domain-containing protein): involved in, IBA

Genes annotated directly: involved in, IEA (47):
agns-1, B0281.5, B0281.6, C17F4.8, C40A11.2, C40A11.3, C40A11.4, C40A11.6, C40A11.7, egl-36, exp-2, F18A11.5, F22E5.11, F22E5.12, F22E5.6, F22E5.8, F46G10.1, F47D12.3, F49H12.3, F59F3.6, inso-1, K02F6.5, K02F6.8, kvs-1, kvs-2,
kvs-3, kvs-4, kvs-5, sdz-35, shk-1, shl-1, shw-1, shw-3, T05E12.3, T08G3.13, T23B12.6, T23G5.3, VM106R.1, ZC239.13, ZC239.14, ZC239.15, ZC239.16, ZC239.17, ZC239.3, ZC239.4, ZC239.5, ZC239.6

Further genes annotated to more specific terms (1):
crtc-1
